Organism: Mus musculus
Source: Enrichr library MGI Mammalian Phenotype 2017
Set type: genes associated with a phenotype

Genes (9):
Lnx1, Irf8, Ptpn6, Ptprc, Siglecg, Rac2, Lta, Rorc, Siae

Gene list: MP:0008169 increased B-1b cell number
